Organism: Sus scrofa
Source: Gene Ontology annotations
Aspect: molecular function
Evidence codes: IBA biological aspect of ancestor; IEA electronic annotation

Genes annotated directly (3):
- TAMM41 (TAM41 mitochondrial translocator assembly and maintenance homolog): enables, IEA; IBA
- CDS1 (CDP-diacylglycerol synthase 1): enables, IEA; IBA
- CDS2 (CDP-diacylglycerol synthase 2): enables, IEA; IBA

GO term: phosphatidate cytidylyltransferase activity
Catalysis of the reaction: CTP + phosphatidate = diphosphate + CDP-diacylglycerol.
Identifier: GO:0004605
Synonyms: CDP-diacylglycerol synthase activity; CDP-diglyceride diphosphorylase activity; CDP-diglyceride pyrophosphorylase activity; CDP-diglyceride synthase activity
Parent terms: is a cytidylyltransferase activity
